# early endosome (GO:0005769)

Organism: Drosophila melanogaster
Source: FlyEnrichr library GO Cellular Component 2018
Set type: genes annotated to a Gene Ontology cellular component

Genes (60):
Arf6, arr, asrij, CG4080, CG6607, ClC-c, Culd, EMC5, fz2, hemo, IPIP, Khc-73, Klp64D, Klp98A, Lerp, lqfR, ninaE, Ocrl, Pi3K59F, PIP4K, Rab14, Rab18, Rab21, Rab5, Rab9,
Rbpn-5, Rbsn-5, RhoGAP68F, Rubicon, rush, Sans, Sara, scaf, Snx16, Snx17, Snx27, Snx3, sp3, spartin, spdo, Syx7, TBC1D16, tkv, Tl, TM9SF4, Tsf2, uif, upd2, Vha100-1, Vha55,
VhaAC39-1, VhaAC39-2, Vps2, Vps35, Vps45, Vps8, wg, wit, wls, wus
